GO term: 11-beta-hydroxysteroid dehydrogenase (NADP+) activity
Species: Canis lupus familiaris
Database: Gene Ontology annotations
Description: Catalysis of the reaction: an 11-beta-hydroxysteroid + NADP+ = an 11-oxosteroid + NADPH + H+.
Identifier: GO:0070524
Parent terms: is a steroid dehydrogenase activity, acting on the CH-OH group of donors, NAD or NADP as acceptor
Child terms with annotated genes: cortisol dehydrogenase (NADP+) activity (1)
Aspect: molecular function
Evidence codes: IBA biological aspect of ancestor; IEA electronic annotation

Genes annotated directly (1):
- HSD11B1 (hydroxysteroid 11-beta dehydrogenase 1): enables, IEA; IBA

Further genes annotated to more specific terms (1):
HSD11B1L
